TJAP1 (Homo sapiens): relations recorded in curated interaction databases

TJAP1 interacts with ACSL4 (IntAct/BioGRID) [PMID 26496610]; ANTXR2 (IntAct) [PMID 20711500]; APBA1 (BioGRID) [PMID 33961781]; APBA2 (IntAct/BioGRID) [PMID 28514442, 33961781]; APBA3 (IntAct/BioGRID) [PMID 28514442, 33961781]; APEX1 (BioGRID) [PMID 28986522]; ARF6 (BioGRID) [PMID 34079125]; ARL1 (BioGRID) [PMID 35844135]; ATG9A (BioGRID) [PMID 34369648]; B3GAT1 (BioGRID) [PMID 34079125]; BET1 (IntAct/BioGRID) [PMID 29568061]; CHST15 (IntAct/BioGRID) [PMID 26496610]; CORO1A (IntAct/BioGRID) [PMID 26186194, 28514442, 33961781]; CTR9 (IntAct/BioGRID) [PMID 26496610]; DLG1 (BioGRID) [PMID 11602598]; DLG4 (IntAct/BioGRID) [PMID 21653829]; EBAG9 (BioGRID) [PMID 34079125]; EGLN3 (BioGRID) [PMID 26972000]; ELAVL1 (BioGRID) [PMID 19322201]; ELOVL5 (BioGRID) [PMID 34079125]; FGFR1 (IntAct/BioGRID) [PMID 35384245]; FGFR4 (IntAct/BioGRID) [PMID 35384245]; FHL3 (IntAct/BioGRID) [PMID 26186194, 28514442, 33961781]; GJA1 (BioGRID) [PMID 34079125]; GOLGA1 (BioGRID) [PMID 34079125].
TJAP1 interacts with GOLGA6L9 (IntAct/BioGRID) [PMID 32296183]; HNRNPL (BioGRID) [PMID 28611215]; HSD3B7 (BioGRID) [PMID 34079125]; IFITM1 (BioGRID) [PMID 34709727]; IFITM3 (BioGRID) [PMID 34709727]; ITFG1 (BioGRID) [PMID 25437307]; KRT75 (IntAct/BioGRID) [PMID 32296183]; LAMP1 (IntAct/BioGRID) [PMID 29568061]; LAMP2 (BioGRID) [PMID 34079125]; LAMP3 (BioGRID) [PMID 34079125]; LAMTOR1 (BioGRID) [PMID 34079125]; MEOX2 (BioGRID) [PMID 32296183]; MIS12 (IntAct/BioGRID) [PMID 26496610]; NRP1 (BioGRID) [PMID 34709727]; PPME1 (BioGRID) [PMID 22939629]; RAB2A (BioGRID) [PMID 34079125]; SF3B3 (BioGRID) [PMID 22939629]; SYCE1 (BioGRID) [PMID 33961781]; SYNC (IntAct/BioGRID) [PMID 28514442, 33961781]; TGOLN2 (IntAct/BioGRID) [PMID 29568061]; TMT1A (BioGRID) [PMID 34079125]; TPM3P9 (BioGRID) [PMID 33961781]; TRIM25 (BioGRID) [PMID 29117863]; TRIM54 (IntAct/BioGRID) [PMID 32296183]; VPS18 (IntAct/BioGRID) [PMID 26496610].
TJAP1 interacts with XPO1 (BioGRID) [PMID 26673895]; ZFPL1 (BioGRID) [PMID 34079125]; ZWINT (IntAct/BioGRID) [PMID 26496610].